# GOBP_CYTOKINE_PRODUCTION_INVOLVED_IN_INFLAMMATORY_RESPONSE

Organism: Mus musculus
Source: MSigDB 2026.2.Mm, GO biological process

cytokine production involved in inflammatory response

Members (77):
Reg3a, Pycard, Mir324, Cd6, Ccl7, Map3k7, Zc3h12a, Ephb2, Mapk9, Hif1a, Il17d, Pdcd4, Nod2, Lep, Jak2, Tarm1, Il17b, Pla2g3, Nfkb1, Hmox1, Ppara, Extl3, Ankrd42, Apod, Nlrc3,
Card9, Spink7, F2, Tnf, Mefv, Il17rb, Sirpa, Il17re, Prkca, Gbp5, Adcy7, Il17c, Trem2, Gpsm3, Ccr1l1, Ikbkb, Nfkbia, Bap1, Appl1, Ccr1, Il6, Il33, Ptpn6, Abcd2, Kpna6,
Chid1, Per1, Appl2, Il17ra, Abcd1, Stat3, Xbp1, Zfp36, Tlr3, Nos2, Cuedc2, Il1r2, Tlr6, Pla2g10, Chrna7, Il17rc, Il17a, Tlr4, Myd88, Ezh2, Rela, Alox5, Macir, Clec7a, Ticam1,
Il17f, Mapk14

Exact source: GO:0002534
